Organism: Mus musculus
Source: Gene Ontology annotations
Aspect: biological process
Evidence codes: IMP mutant phenotype

Genes annotated directly (3):
- Armh3 (armadillo-like helical domain containing 3): acts upstream of or within, IMP (has input Sting1) PMID:36921576
- Mvp (major vault protein): involved in, IMP (has output Elk1) PMID:15133037
- Ccser1 (coiled-coil serine rich 1): acts upstream of or within, IMP PMID:37653038

Further genes annotated to more specific terms (25):
F2 Prcp Fgg F8 Flna F9 Gp1ba F12 Hpse Apoh Klkb1 Gp1bb Fn1 F13a1 Klk1b1 F13b Gp5 Pdia4 Fbln1 F11 Thbs1 Fga Gp9 Itgb3 Fgb

GO term: protein activation cascade
A sequential series of modifications to a set of proteins where the product of one reaction catalyzes the following reaction, ultimately leading to the generation of a mature protein. Modifications typically include proteolysis or covalent modification, and may also include binding events.
Identifier: GO:0072376
Synonyms: protein activation pathway; protein activitory cascade
Parent terms: is a protein maturation
Child terms with annotated genes: kinin cascade (4); blood coagulation, intrinsic pathway (10); blood coagulation, common pathway (2); blood coagulation, fibrin clot formation (21)
